Organism: Homo sapiens
Source: ChEA3 tissue library, fibroblast
Content: genes co-expressed with the factor in samples of this tissue

Co-expressed genes (300):
PTBP2, OPHN1, RP11-101B14.1, CFAP69, RBMXL1, ADAM32, N4BP2L2, TMEM106B, MDM4, ODF2L, ZNF280D, NGLY1, PCDHA4, ARHGAP15, DNTTIP2, RBBP4, ABRAXAS1, ZNF117, CYP46A1, NXNL2, CTD-2008P7.5, MYLK3, SERPINA10, DDHD1, MRPL42,
ZNF708, EYS, PDE6A, CCDC122, ACSM2A, SLC25A5P4, POTEC, RP11-307A17.2, ZSCAN30, RP11-129H15.1, INTU, KCNB1, TRAPPC3L, EFHC1, SPATA6L, SRSF3, ZKSCAN3, ASB4, TIGD1, ATP10B, TPH2, SDAD1, RBM7, WTAP, RP11-340I6.5,
HTN1, TFPI, SLFN12L, DDX5, LDHAL6CP, OCLN, L2HGDH, MTND4P16, RP11-153M7.3, CCDC30, FCRL5, FBXL2, HNRNPH1, TECRL, B4GALNT2, RP11-484L7.2, FSIP2, TBC1D32, SOX4, C4BPB, PCCA, HELB, NCAPGP2, NIBAN3, TYW5,
MARCHF7, CYB5R4, FBXO15, PTEN, SNX13, CCDC144A, DNAJC10, RP11-536C10.3, SLC14A2, NOPCHAP1, PSMC1P12, RPS23P3, MBD5, LYL1, GADL1, SACK1F, ARHGAP28, NMBR, ZFAND6, RP11-420C9.1, STK33, TRAPPC2, GYG2P1, RP11-550I15.1, DNAAF1,
RP5-1000K24.2, PGM5P2, BAZ2B, AIMP1P1, CCDC125, ARL11, ZNF471, ZNF429, ATG12, RP11-405F3.2, SLC38A6, ATRX, ANKRD10, KRR1, ORC4, DNAH7, CCDC66, KIAA1586, GTF2IP14, COL28A1, FAM228B, VMP1, C9orf85, NKAPD1, GGT6,
AKR1B15, ZNF814, DGKB, RP1-228H13.2, ERVW-1, UBE2D3, TCF23, RP11-9J18.1, XRCC2, AP002962.1, XKR9, ANKLE1, ZNF529, LINC02210, ZBTB43, CEACAM3, NPFFR2, MTERF1, CCNG1, TMEM263, KLRD1, ADGRG2, TMEM182, SHPRH, CCDC169,
SSBP2, NTRK3, MZB1, PCDHA10, AGO3, FAM106A, LRIG2, ACOT11, EPB41L4A, FGD4, MSANTD4, NDUFA5, MIPOL1, ZNF793, ESCO1, SUB1, RSRC2, RP11-33B1.1, FAM47E, THAP6, REXO1L1P, FRK, ZNF8, ASB3, DPH6,
ADAMTSL3, METTL5, C2orf81, ZNG1A, UNC80, SDCBP, NLRP12, OR7E94P, AP000797.1, RRN3P1, RGPD4, NLRP5, RICTOR, RP11-646I6.3, PGGT1B, ZNF562, TBC1D31, ZNF292, ZNF519, RPS12P24, KMT2E, CFAP107, TMEM212, MYORG, PTPN7,
GNRHR2, EPPIN, ANKRD36BP2, CNEP1R1, FNIP1, ZNF195, NR2C1, CLN5, CCDC90B, AC008072.1, ANKRD36B, SEC14L5, HERC2P9, UBXN2B, ZNF675, ANKRD20A19P, FASTKD1, ICE2, TRMT13, ZNF670-ZNF695, SRGAP3, ZNF644, IKZF3, SMIM8, KPNA5,
LSM8, ZNF480, ZNF766, INO80C, TSPYL1, GLIPR1L2, ZNF681, GULP1, CFL1P1, RPS24P17, SCAI, SLC25A38P1, TCEAL8, RPL35P8, TCAF2, IFT81, HEMGN, KRABD2, VWA3B, ZNF442, ZNF587, NAA25, C1orf56, IGFL4, ESR2,
SMAD2, ZBTB37, LINC02898, GCSAML, MKRN2OS, THUMPD1, ATP5PBP3, ZC3H11D, BLOC1S6, PPIL4, ZNG1B, BMS1P1, CEP95, IYD, LRRC49, PUS7L, SECISBP2, GPATCH2L, SMG1P5, FAM120B, SRSF10, KYNU, CTD-2554C21.2, ZNF674, ZFAND5,
SPTLC3, PARP15, TXNL1, LILRA6, PSMA3, TDRD3, RPS6KA5, ARL14EP, ATP1B2, COA1, BNIP3P17, MCF2L2, COPS5, FAM221A, POU2AF1, MEFV, KIAA1328, CYCSP24, DCAF13, MAST1, CTCFL, PPA2, ATCAY, FAM227A, HERC2P5

Transcription factor: ZBED5 (zinc finger BED-type containing 5)
